Eosinophil Blood Human
Homo sapiens, Enrichr library CellMarker 2024

Set type: marker genes of a cell type
Resource: http://bio-bigdata.hrbmu.edu.cn/CellMarker/

Genes (16):
- IL5RA (interleukin 5 receptor subunit alpha)
- ICAM1 (intercellular adhesion molecule 1)
- CD44 (CD44 molecule (IN blood group))
- CCR3 (C-C motif chemokine receptor 3)
- IL4R (interleukin 4 receptor)
- CSF3R (colony stimulating factor 3 receptor)
- CEACAM5 (CEA cell adhesion molecule 5)
- CD81 (CD81 molecule)
- CSF2RA (colony stimulating factor 2 receptor subunit alpha)
- IL6R (interleukin 6 receptor)
- IL2RA (interleukin 2 receptor subunit alpha)
- IL3RA (interleukin 3 receptor subunit alpha)
- CD48 (CD48 molecule)
- CD9 (CD9 molecule)
- FUT4 (fucosyltransferase 4)
- CD69 (CD69 molecule)
